Nil-Deshwar neurodevelopmental syndrome
Xenopus laevis, Alliance of Genome Resources disease annotations

A syndrome characterized by a range of congenital anomalies and central nervous system dysfunction, including global developmental delay, feeding difficulties, hypotonia, and impaired intellectual development that has material basis in heterozygous mutation in the DOT1L gene on chromosome 19p13.

Identifier: DOID:0070652
Parent terms: is a autosomal dominant disease; is a syndrome; is a Neurodevelopmental Disorders
Evidence codes: IEA electronic annotation

Associated genes (2):
- dot1l.L (DOT1-like histone H3K79 methyltransferase L homeolog): implicated via orthology, IEA based on DOT1L (Hsa)
- dot1l.S (DOT1-like histone H3K79 methyltransferase S homeolog): implicated via orthology, IEA based on DOT1L (Hsa)
